microRNA set: microglial cell proliferation (GO:0061518)
Species: Rattus norvegicus
Database: miEAA, GO Annotations indirect mature

microRNAs (1):
- rno-miR-34a-3p
